Gene set: Liver-L2-Sinusoidal Endothelial
Species: Homo sapiens
Database: Enrichr library Azimuth 2023
Set type: marker genes of a cell type
Resource: https://azimuth.hubmapconsortium.org/

Genes (9):
- CLEC1B (C-type lectin domain family 1 member B)
- CLEC4G (C-type lectin domain family 4 member G)
- CRHBP (corticotropin releasing hormone binding protein)
- DNASE1L3 (deoxyribonuclease 1L3)
- FCGR2B (Fc gamma receptor IIb)
- FCN2 (ficolin 2)
- FLT4 (fms related receptor tyrosine kinase 4)
- LYVE1 (lymphatic vessel endothelial hyaluronan receptor 1)
- STAB2 (stabilin 2)
